# hsa-miR-769-5p

Organism: Homo sapiens
Source: Harmonizome dataset MiRTarBase microRNA Targets
Set type: microRNA
Association: target gene-microRNA associations from low-throughput or high-throughput microRNA targeting studies
Measurement: association by data aggregation

Genes (91):
- ACTN4 (actinin alpha 4)
- ADPGK (ADP dependent glucokinase)
- AK1 (adenylate kinase 1)
- ARHGEF3 (Rho guanine nucleotide exchange factor 3)
- ARL1 (ARF like GTPase 1)
- ATF7 (activating transcription factor 7)
- ATP11A (ATPase phospholipid transporting 11A)
- BACH1 (BTB domain and CNC homolog 1)
- BARX2 (BARX homeobox 2)
- BCAT1 (branched chain amino acid transaminase 1)
- CAPNS1 (calpain small subunit 1)
- CKAP2L (cytoskeleton associated protein 2L)
- CLYBL (citramalyl-CoA lyase)
- CNOT6 (CCR4-NOT transcription complex subunit 6)
- CRACD (capping protein inhibiting regulator of actin dynamics)
- CREBBP (CREB binding lysine acetyltransferase)
- CTC1 (CST telomere replication complex component 1)
- CYRIB (CYFIP related Rac1 interactor B)
- DDX24 (DEAD-box helicase 24)
- DPH5 (diphthamide biosynthesis 5)
- EIF4E (eukaryotic translation initiation factor 4E)
- EIF5A (eukaryotic translation initiation factor 5A)
- FANCD2 (FA complementation group D2)
- FBXO45 (F-box protein 45)
- FKRP (fukutin related protein)
- FOXK2 (forkhead box K2)
- GART (phosphoribosylglycinamide formyltransferase, phosphoribosylglycinamide synthetase, phosphoribosylaminoimidazole synthetase)
- GGPS1 (geranylgeranyl diphosphate synthase 1)
- GLA (galactosidase alpha)
- GOT1 (glutamic-oxaloacetic transaminase 1)
- GPCPD1 (glycerophosphocholine phosphodiesterase 1)
- GSE1 (Gse1 coiled-coil protein)
- H4C15 (H4 clustered histone 15)
- HELLS (helicase, lymphoid specific)
- HIC2 (HIC ZBTB transcriptional repressor 2)
- HYCC2 (hyccin PI4KA lipid kinase complex subunit 2)
- IGSF3 (immunoglobulin superfamily member 3)
- ILF3 (interleukin enhancer binding factor 3)
- INTS1 (integrator complex subunit 1)
- ITGB1 (integrin subunit beta 1)
- KDM2A (lysine demethylase 2A)
- LONRF1 (LON peptidase N-terminal domain and ring finger 1)
- LPIN2 (lipin 2)
- LRBA (LPS responsive beige-like anchor protein)
- LSM4 (LSM4 homolog, U6 small nuclear RNA and mRNA degradation associated)
- MACROH2A2 (macroH2A.2 histone)
- MAPK1 (mitogen-activated protein kinase 1)
- MCCC2 (methylcrotonyl-CoA carboxylase subunit 2)
- MGAT5 (alpha-1,6-mannosylglycoprotein 6-beta-N-acetylglucosaminyltransferase)
- MIF (macrophage migration inhibitory factor)
- MTG2 (mitochondrial ribosome associated GTPase 2)
- NABP2 (nucleic acid binding protein 2)
- NBPF15 (NBPF member 15)
- NCLN (nicalin)
- NCSTN (nicastrin)
- NDE1 (nudE neurodevelopment protein 1)
- PALM2AKAP2 (PALM2 and AKAP2 fusion)
- PARP6 (poly(ADP-ribose) polymerase family member 6)
- PHLPP2 (PH domain and leucine rich repeat protein phosphatase 2)
- PKM (pyruvate kinase M1/2)
- PLEKHA1 (pleckstrin homology domain containing A1)
- PPP1CA (protein phosphatase 1 catalytic subunit alpha)
- PRDX4 (peroxiredoxin 4)
- PRUNE2 (prune homolog 2 with BCH domain)
- PSMD3 (proteasome 26S subunit, non-ATPase 3)
- PTPN9 (protein tyrosine phosphatase non-receptor type 9)
- QRSL1 (glutaminyl-tRNA amidotransferase subunit QRSL1)
- RGMB (repulsive guidance molecule BMP co-receptor b)
- RNF40 (ring finger protein 40)
- RPL14 (ribosomal protein L14)
- RPRD2 (regulation of nuclear pre-mRNA domain containing 2)
- SCML2 (Scm polycomb group protein like 2)
- SCP2 (sterol carrier protein 2)
- SPAG5 (sperm associated antigen 5)
- SPEN (spen family transcriptional repressor)
- SPIRE1 (spire type actin nucleation factor 1)
- SRRM2 (serine/arginine repetitive matrix 2)
- SRSF4 (serine and arginine rich splicing factor 4)
- TAOK2 (TAO kinase 2)
- TCERG1 (transcription elongation regulator 1)
- TFRC (transferrin receptor)
- TMEM165 (transmembrane protein 165)
- TMEM97 (transmembrane protein 97)
- TRAPPC2B (trafficking protein particle complex subunit 2B)
- TRIM59 (tripartite motif containing 59)
- TRMT61A (tRNA methyltransferase 61A)
- TSKU (tsukushi, small leucine rich proteoglycan)
- UBQLN4 (ubiquilin 4)
- WDR18 (WD repeat domain 18)
- WDR62 (WD repeat domain 62)
- ZC3H14 (zinc finger CCCH-type containing 14)

Link: http://mirtarbase.mbc.nctu.edu.tw/php/detail.php?mirtid=MIRT004869
